Organism: Homo sapiens
Source: CellMarker 2.0
Tissue: Lung
Condition: Lung Cancer

Marker genes (1):
- TNFRSF9 (TNF receptor superfamily member 9): review (PMID 35126365)

Cell type: Regulatory T(Treg) cell, Lung, Lung Cancer
Cell Ontology: CL:0000815
Papers: Single-Cell RNA Sequencing in Lung Cancer: Revealing Phenotype Shaping of Stromal Cells in the Microenvironment. Frontiers in immunology 2022 (PMID 35126365)
